Organism: Homo sapiens
Source: Harmonizome dataset NURSA Protein-Protein Interactions
Set type: interacting protein
Association: protein-protein associations by co-occurrence of proteins in complexes recovered using IP-MS
Measurement: protein complex by immuno-precipitation followed by mass spectrometry

Genes (1):
H2BC13

Set: GSTM3
glutathione S-transferase mu 3 (brain). Cytosolic and membrane-bound forms of glutathione S-transferase are encoded by two distinct supergene families. At present, eight distinct classes of the soluble cytoplasmic mammalian glutathione S-transferases have been identified: alpha, kappa, mu, omega, pi, sigma, theta and zeta. This gene encodes a glutathione S-transferase that belongs to the mu class. The mu class of enzymes functions in the detoxification of electrophilic compounds, including carcinogens, therapeutic drugs, environmental toxins and products of oxidative stress, by conjugation with glutathione. The genes encoding the mu class of enzymes are organized in a gene cluster on chromosome 1p13.3 and are known to be highly polymorphic. These genetic variations can change an individual's susceptibility to carcinogens and toxins as well as affect the toxicity and efficacy of certain drugs. Mutations of this class mu gene have been linked with a slight increase in a number of cancers, likely due to exposure with environmental toxins. Alternative splicing results in multiple transcript variants. [provided by RefSeq, Nov 2008] (NCBI Entrez Gene Database, 2947)
Link: http://www.ncbi.nlm.nih.gov/gene/2947
